Organism: Rattus norvegicus
Source: Gene Ontology annotations
Aspect: cellular component
Evidence codes: IEA electronic annotation; ISO sequence orthology

Genes annotated directly (1):
- Pkd1: part of, IEA; ISO

GO term: polycystin complex
A stable heterodimeric complex composed of polycystin-1 and polycystin-2.
Identifier: GO:0002133
Parent terms: is a protein-containing complex
